GO term: regulation of protein metabolic process
Species: Danio rerio
Database: Gene Ontology annotations
Description: Any process that modulates the frequency, rate or extent of the chemical reactions and pathways involving a protein.
Identifier: GO:0051246
Synonyms: regulation of protein metabolism
Parent terms: is a regulation of macromolecule metabolic process; is a regulation of primary metabolic process
Regulates: regulates protein metabolic process
Child terms with annotated genes: regulation of translation (96); regulation of proteolysis (22); regulation of protein modification process (47); regulation of protein catabolic process (48); regulation of hemoglobin biosynthetic process (1); regulation of lipoprotein metabolic process (3); positive regulation of protein metabolic process (79); negative regulation of protein metabolic process (73); regulation of glycoprotein metabolic process (5); regulation of protein maturation (2)
Aspect: biological process
Evidence codes: IEA electronic annotation

Genes annotated directly: involved in, IEA (4):
- cul4a (cullin 4A)
- eif2ak4 (eukaryotic translation initiation factor 2 alpha kinase 4)
- ppp1r15bb
- snx12 (sorting nexin 12)

Further genes annotated to more specific terms (208):
serpine1, hdr, dctn1a, necab3, samd4a, rad21a, herpud1, eif4ebp3l, timp4.3, vps35, rhbdf1a, pum3, psmd1, cpeb3, klhl40b, ago3a, sirt2, cdc20, dapl1b.1, patl1, tp53, minar1, ube2s, mad2l2, spop,
pxylp1, secisbp2l, jmjd4, rack1, cnbpb, zfp36l1a, errfi1b, inavaa, ddx6, zgpat, angptl8, nedd8, shfl, rtraf, chac1, nck1a, mrpl1, dip2ba, impact, glmnb, tmem259, cpeb4a, gsk3ba, axin2, crppa,
zfp36l2, dcun1d2b, dazl, tnfrsf1b, sepsecs, upf3b, wdr20b, dcun1d4, timp4.2, fynb, zgc:114130, eefsec, ngly1, fbxw7, qtgal, cpeb2, ybx1, mettl18, mif4gda, dcun1d5, cyfip1, nck1b, bag6l, pcif1, cpeb4b,
mrnip, piwil1, brat1, zar1, cpeb1b, spoplb, fxr1, gba1, klhl40a, axin1, smyd5, gigyf2, adcy5, nanos1, mif4gdb, samd4b, nanos3, gsk3bb, necab2, uqcc2, spopla, larp1, ccdc22, eef2k, larp4b,
eif5a2, cnot10, prrc1, ogfod1, csnk1da, eif3k, pycard, gper1, csnk1db, eif2ak1, wnt11f2, dda1, eif4e1b, mettl5, upf3a, pef1, ireb2, hpn, ubxn2a, trub2, gpc3, pabir2, ajuba, gfap, atraid,
dhx29, taco1, phf23a, asb11, eif4ea, abca2, fanci, ptpra, cnbpa, zgc:103482, qtman, mrpl4, ddx61, eif3ha, hdac10, rnft2, dap, bzw1a, azin1b, si:ch211-178n15.1, rbm24a, pym1, ndfip1l, rabl3, wtip,
aida, sb:cb81, gigyf1a, yes1, esco2, usp44, nxn, cobll1a, nanos2, vcp, svbp, socs5b, wdr20a, slc75a1, phf23b, zgc:162730, lin28ab, n4bp1, nsun3, patl2, cnot1, bcl2l16, eif4g2b, mettl3, dcun1d2a,
usp16, serpina10b, zfyve28, trim71, adam8b, fbxo5, hsp90ab1, coa3a, ago3b, bzw1b, ccdc134, psmf1, rhobtb3, prmt6, fyna, azin1a, mtbp, bzw2, mtor, hhatlb, trib1, guf1, alkbh5, fzr1b, ubxn1,
abcb10, psen1, mib1, zmp:0000000529, helz, lrpprc, larp4aa, ago2
